# MP:0005619 increased urine potassium level

Organism: Mus musculus
Source: Enrichr library MGI Mammalian Phenotype 2017
Set type: genes associated with a phenotype

Genes (12):
- Stk39 (serine/threonine kinase 39)
- Ace (angiotensin I converting enzyme)
- Slc2a9 (solute carrier family 2 (facilitated glucose transporter), member 9)
- Sgk1 (serum/glucocorticoid regulated kinase 1)
- Cldn7 (claudin 7)
- Tfcp2l1 (transcription factor CP2-like 1)
- Slc5a2 (solute carrier family 5 (sodium/glucose cotransporter), member 2)
- Slc12a1 (solute carrier family 12, member 1)
- Vdr (vitamin D (1,25-dihydroxyvitamin D3) receptor)
- Wnk4 (WNK lysine deficient protein kinase 4)
- Umod (uromodulin)
- Slc4a11 (solute carrier family 4, sodium bicarbonate transporter-like, member 11)
